KCNJ8 (Homo sapiens): relations recorded in MSigDB transcription factor motif sets

KCNJ8 has its expression controlled by HOXA4; MAZ; SMAD3; STAT5A; STAT5B.